Organism: Mus musculus
Source: singleCellBase
Tissue: Salivary gland

Markers, PMID 33305192 (3):
- Krt14 (keratin 14)
- Krt15 (keratin 15)
- Epcam (epithelial cell adhesion molecule)

Markers, PMID 33305192 (2):
- Epcam (epithelial cell adhesion molecule)
- Krt19 (keratin 19)

Markers, PMID 33305192 (3):
Epcam Aqp5 Sox9

Markers, PMID 33305192 (2):
Acta2, Epcam

Cell type: Epithelial cells, Salivary gland
Subtypes: Basal duct cells; Duct cells; End bud and proacinar cells; Myoepithelial cells
Papers: Generation of a Single-Cell RNAseq Atlas of Murine Salivary Gland Development
